Organism: Homo sapiens
Source: DIANA-TarBase v9

Targets supported by HITS-CLIP (563):
COPS3, RCN1, COL6A3, VPS13B, NIPA1, ITSN2, LDB1, ENSG00000250644, TENM4, NRBP1, WDR1, RPL17-C18orf32, CHD2, SMG8, VWA8, NHP2, DLGAP4, CSMD1, LRSAM1, ACAA2, APEX1, NALF2, CDK17, FRYL, SLC6A9,
B4GALNT1, ATOSB, SRSF2, VDAC2, LMOD2, IMPA1, ZBTB16, JUP, GABRA1, DDHD2, MAP3K11, TEX2, ZBTB10, MAP1A, SLC31A1, FAM131A, TTN, PTPRZ1, SEC62, NCOR2, TALDO1, SEC11C, TPPP3, PCDHGC4, MSANTD3-TMEFF1,
RIMS1, PTK2, WDR7, PPP4R3B, CST3, AATF, WDR35, NEXN, PHYHIPL, ENSG00000285330, SLC23A2, BTF3L4, CCT8, ENSG00000254692, MLLT10, B4GAT1, DDX3Y, TFG, YARS1, FBXO21, ZNF148, RIMS2, DLG4, DZIP1, CDK5R1,
ADNP, PCDHGA9, G3BP2, SNAP29, AGPAT3, EIF1B, LNPK, GLYR1, ERC1, ZNF608, CACNG3, MDN1, LMNB1, TAF6, KIF5C, HYCC2, PRPF4, PTPRN2, SRCAP, PPP6C, SCOC, ENSG00000288841, NARF, PSMA7, MRPS22,
ATF6, SMARCA5, TNK2, TENT4B, PCDHGA3, RABGAP1L, ZBTB11, DNM1, ARHGEF9, MAPRE1, GSPT1, UVRAG, GTF3C1, PCDHGB3, MDM2, ACER3, UTP3, CNNM1, RTKN, AMOT, EEA1, EIF4A2, PCDHGB4, GNPTAB, MT-ND2,
DOCK10, HECTD1, PCDHGB1, CCNC, UBE2Q1, MVP, MINK1, IDH2, ATP2B1, TRIO, DHPS, NGEF, HSPB8, EXOC6B, HEATR6, NME5, ADD1, SAP18, BEND6, KCTD12, RNF40, HAPLN4, MCM6, B3GALT1, CPED1,
CALR, AKAP6, CFDP1, SNRPA, RGS4, RNF11, EPB41L1, TRIQK, PLCL1, VAMP2, PCDHGA8, XPO6, VPS8, VAV2, STK4, SMCHD1, BPTF, ETNPPL, AP2B1, SENP6, EPHA4, NPEPPS, CHMP4A, ITGAV, FAM117B,
PCDHGA2, UBXN7, ATXN2, GNAS, JPH4, PRRC2B, PCDH9, ENSG00000250424, ENSG00000249967, ENSG00000260914, SF3B1, MAEA, PCDHGA4, PCDHGA12, NLGN2, SNAP91, TM9SF1, AQR, UBR2, CSNK2A2, MTF2, TRPS1, IGF1R, SLC33A1, PCDHGB2,
PALM2AKAP2, CAMSAP1, RMP24, PPP3CB, SCG2, THRAP3, RCAN2, ASTN1, MED12L, PLOD3, BCAR3, KPNB1, HUWE1, TTC3, LIG4, ELOVL5, YEATS2, PAIP2, CKMT2, PGRMC1, SF3A1, ALCAM, SERPING1, PTPN3, ROCK2,
DDIT4, NDUFS1, PAM, LRP2, RETREG1, EPHA5, RYR2, IVNS1ABP, CCDC88A, MYH6, FMNL2, TMEM132B, NDRG3, BIN1, HSPA4L, TAX1BP1, ACADVL, GAD1, ING4, SEPSECS, ST13, GPM6A, SYT17, DHX36, SCN2A,
STAU1, TMEM170B, CNOT6, RIMKLA, MAGEE1, EIF4G2, SPEN, KMT2A, WDR6, CAND2, MATK, COX6B1, ANK3, AKAP11, KHSRP, ARHGDIB, RPH3A, IDE, CPE, ACAP3, SYNM, LMO7, ARL1, PPTC7, LUC7L3,
PPP1R12A, ZBED8, CCAR1, TMEFF1, HGSNAT, SLIT1, NDUFAB1, MAP1B, DNAJA1, CCT4, OSBP, AKAP12, NDFIP1, SEMA5A, NRXN2, KIFAP3, WLS, CAMK2B, CNTNAP1, HMOX2, GLI3, BICRAL, C18orf32, PEX5L, PANK3,
NUP133, STT3A, DYNC2H1, CHMP1B, IAH1, KALRN, PTDSS1, TNC, MARF1, TDRKH, COX7C, FBXL14, DNER, ATP13A1, FBL, ZFTRAF1, PCDHGA1, XIRP2, SGCB, SAP30L, NAA60, FKBP4, LOC127898563, HSP90AB1, PCLO,
CAPN5, SCFD1, MTX2, ACACA, NDN, ARAP1, MRPL28, PCDHGA6, CNTN1, RHOT1, HIF1A, HADHA, PRRC2C, ATIC, COL21A1, ALDH6A1, MON2, DAGLA, ELAC2, XPO4, A2M, PDZRN3, PTPA, C1GALT1C1, ANO4,
FBLL1, ENSG00000285589, GPD2, LZTS2, SCAF11, RNF14, ZNFX1, SYNE1, NEO1, SORBS1, EWSR1, FABP7, PCDHGC5, PCDHGA10, GATB, ANKRD50, LARP6, SNCA, FAM171A1, SNX15, CHIC1, PCDHGB6, FAM193B, USP54, TNR,
TMEM158, MACF1, HECTD4, ACLY, VPS4A, DDX56, ZMYM4, BRWD1, ENSG00000266953, CNOT9, CYFIP2, PCDHGA5, B4GALT3, CLIP3, CTSD, G6PD, DSTN, PGD, KDM2A, ZCCHC2, PRKCA, SLC45A1, RFX7, PDZD8, GHITM,
ENSG00000285283, EFR3A, SF3B3, CSDE1, SCAP, TM9SF3, ENSG00000281348, SNAPC3, TMEM276-ZFTRAF1, PIK3R4, KIF18A, PPP2R2D, OSBPL9, TRIM23, SPTAN1, TNFRSF21, CBLB, RBAK, TLN1, ATP1A1, LRP1, PPM1H, NLGN3, MAD2L1BP, SBNO1,
EARS2, COL4A1, HEATR1, DNMT3A, NFX1, IPO7, CALU, ZMIZ1, PSMB1, MPDZ, NSFL1C, SLC7A1, ANKRD28, SRGAP3, NIPSNAP2, ENSG00000282034, MCRS1, MRPL55, UBE4B, TAF5L, PSIP1, CRYAB, ZC3H7A, ENSG00000283782, PHACTR3,
RSL24D1, POLR1E, ZNRF3, PAICS, SLIT3, PCDHGB7, NOTCH1, NAXE, TSHZ2, OGA, HNRNPA1L2, ASAH1, SLC4A10, ATP5MF-PTCD1, RAD50, PJA2, RNF115, RBM33, ANXA6, COL3A1, PMS1, YTHDC1, MAIP1, SLC8A1, RPGR,
SLC6A1, QKI, UFL1, HAGH, SLC2A3, GPI, PI4K2A, YLPM1, KIAA0232, UBE2E1, TBC1D4, UNC13A, DENND5B, GRIN1, VAT1, PCDHGC3, PCDH11X, TEAD1, PCDHGB5, COPB2, FZD3, ZFYVE9, PCBP1, CLGN, VPS13D,
PCDH1, VTI1B, PCDHGA11, UBTF, CPNE8, GRIA1, VWC2L, E2F3, PCDHGA7, RBM39, HMGCS1, LRP1B, RBM20, PDE3A, KDM5C, MBNL2, MRTFB, HSPH1, KAT6B, CABLES1, TP53BP1, SRP68, MMP28, ARL2-SNX15, CSRP2,
POLR3A, CLTC, ANKRD36, FBH1, ENPP2, CDC5L, NCAM2, TCF4, KDM5B, TLE4, DNAJB14, ANKIB1, DDX18, SFI1, ADGRL3, PFKL, OGDH, RALBP1, NRXN1, AQP1, NSMAF, PCDH7, FTSJ3, MYCBP2, AARS1,
RABGAP1, HERC1, GANAB, ENDOD1, TESPA1, TTC21B, CREBRF, ULK2, AFF4, KCTD20, UGCG, GABARAPL1, TAOK1

Targets supported by HITS-CLIP, Luciferase Reporter Assay (1):
- PTBP2 (polypyrimidine tract binding protein 2)

Targets supported by HITS-CLIP, Luciferase Reporter Assay, RNA-Seq, qPCR (1):
PTPRK

Targets supported by HITS-CLIP, PAR-CLIP (6):
PURA, FOXC1, CCT6A, CLIP1, RBM12, SLBP

Targets supported by HITS-CLIP, PAR-CLIP, RNA-Seq (4):
ARL6IP1, ARPC5, FOXP4, SMARCD1

Targets supported by HITS-CLIP, RNA-Seq (36):
- AP1AR (adaptor related protein complex 1 associated regulatory protein)
- APPBP2 (amyloid beta precursor protein binding protein 2)
- ATP6AP2 (ATPase H+ transporting accessory protein 2)
- ATP6V1A (ATPase H+ transporting V1 subunit A)
- BMP2K (BMP2 inducible kinase)
- CAP1 (cyclase associated actin cytoskeleton regulatory protein 1)
- CORO1C (coronin 1C)
- COX6A1 (cytochrome c oxidase subunit 6A1)
- CPD (carboxypeptidase D)
- CUL4B (cullin 4B)
- DACT1 (dishevelled binding antagonist of beta catenin 1)
- EIF4A1 (eukaryotic translation initiation factor 4A1)
- ENC1 (ectodermal-neural cortex 1)
- FN1 (fibronectin 1)
- FTL (ferritin light chain)
- GOLM2 (golgi membrane protein 2)
- KLHL42 (kelch like family member 42)
- LPGAT1 (lysophosphatidylglycerol acyltransferase 1)
- LTBP1 (latent transforming growth factor beta binding protein 1)
- MYBL2 (MYB proto-oncogene like 2)
- OSBPL8 (oxysterol binding protein like 8)
- PCNP (PEST proteolytic signal containing nuclear protein)
- PLXDC2 (plexin domain containing 2)
- PREX1 (phosphatidylinositol-3,4,5-trisphosphate dependent Rac exchange factor 1)
- PSMD5 (proteasome 26S subunit, non-ATPase 5)
- PTGFRN (prostaglandin F2 receptor inhibitor)
- PTPN9 (protein tyrosine phosphatase non-receptor type 9)
- PYGB (glycogen phosphorylase B)
- SEC61B (SEC61 translocon subunit beta)
- SGMS2 (sphingomyelin synthase 2)
- SLC27A4 (solute carrier family 27 member 4)
- SORL1 (sortilin related receptor 1)
- TGFBR2 (transforming growth factor beta receptor 2)
- TMEM167A (transmembrane protein 167A)
- TRIM44 (TRIM family member 44)
- VIRMA (vir like m6A methyltransferase associated)

Targets supported by Luciferase Reporter Assay (3):
MET, SP1, STK3

Targets supported by Luciferase Reporter Assay, RNA-Seq, Western Blot, qPCR (1):
FSCN1

Targets supported by Luciferase Reporter Assay, RNA-Seq, qPCR (1):
CPNE3

Targets supported by Luciferase Reporter Assay, qPCR (2):
- CDK13 (cyclin dependent kinase 13)
- RB1CC1 (RB1 inducible coiled-coil 1)

Targets supported by Other (1):
PKM

Targets supported by PAR-CLIP (46):
ACTR2, AFTPH, ATOSA, ATXN3, BECN1, BTG3, CCNB1, COPS2, CTPS1, ELK4, ENSG00000251357, FUT1, FZD8, GRB2, HAX1, HIPK2, HNRNPA2B1, ITGB8, KIFBP, KLF10, KLHL15, LGI2, MARVELD2, NOAZFP, POLR1B,
PSMC2, PSMC4, PWWP2A, RBM15, RBM22, RDX, RSRP1, SACK1H, SF3B6, SLC3A2, SSU72, SYAP1, TBL1XR1, TFIP11, TLE3, TNFRSF10D, TNRC6A, U2AF2, USP22, YIPF5, ZNF850

Targets supported by PAR-CLIP, RNA-Seq (3):
- YRDC (yrdC N6-threonylcarbamoyltransferase domain containing)
- SOX4 (SRY-box transcription factor 4)
- PTBP1 (polypyrimidine tract binding protein 1)

Targets supported by RNA-Seq (257):
ABLIM3, ACAT2, ADGRG1, AIDA, AMIGO2, ANAPC1, ANKRD52, ANPEP, AP2M1, ARHGAP18, ARL5A, ARL5B, BICC1, BMP6, BNIP3L, BPGM, BTBD3, BZW1, C11orf24, C11orf58, C18orf54, C2CD2, CAPRIN2, CAV1, CCDC50,
CCN2, CD2AP, CD55, CERK, CERS2, CKAP4, CLDN4, CLMP, CLTA, CMPK1, CMTM3, CMTM6, CNN2, COL1A1, COL8A1, CREBL2, CRTC3, CTBP2, CTDSP2, CXCR4, DCBLD1, DPY19L3, DPYD, DSE, DUSP1,
DUSP7, DYNLT3, EDEM1, EFEMP1, EHD1, EIF4EBP1, ELAVL1, ELK3, ELL2, EMP1, EMP2, EPHA2, EPHB2, ETV4, F2RL1, FAF2, FAIM, FAM107B, FAM3C, FASN, FBN1, FBN2, FGFR1, FKBP14, FLVCR1,
FOSB, FOXC2, FOXL1, FOXP1, FRMD6, FSTL1, GCNT2, GEM, GIPC3, GLS, GNB4, GSTP1, HAS2, HAUS2, HMG20B, HS2ST1, IDH1, IFRD1, IGF2BP3, IGFBP4, IL11, IL6ST, ITGA2, ITGA3, ITGB3,
ITGB4, ITPRIP, ITPRIPL2, JAG1, JUN, JUNB, KCNJ12, KCTD16, KDELR3, KIAA0040, KIRREL1, KLF2, KLF4, KLF6, LAMB1, LASP1, LDLRAP1, LGR5, LHFPL2, LIN7C, LIPG, LRRC58, LRRFIP1, MAP3K2, MBTPS1,
MECOM, MED8, MEST, MFHAS1, MOSPD2, MRPL9, MSN, MTMR4, MTPN, MYDGF, NAV1, NCR3LG1, NEK7, NFATC2, NME4, NRP1, NSF, NT5C3B, NT5E, NUS1, ODC1, PAPPA, PDGFRB, PEF1, PERP,
PFKFB3, PGM2, PGM2L1, PHLDA1, PHTF2, PLA2R1, PLAU, PLCXD2, PLEKHA2, PLEKHA3, PLOD2, PNP, PODXL, PPP2CB, PPP2R1B, PPP6R3, PRAF2, PRELID1, PRKACB, PRPS2, PSD3, PTBP3, PTPMT1, PTPRB, PXDN,
QPCTL, RAB34, RAB5C, RAI14, RAP1GDS1, RASSF8, RAVER1, RBM15B, RFT1, RIMBP3B, SAPCD2, SELENOF, SEMA3F, SENP2, SERPINE1, SERPINE2, SERPINH1, SGPP1, SGTB, SHISA5, SLC18B1, SLC1A1, SLC25A15, SLC25A24, SLC25A32,
SLC25A39, SLC26A2, SLC30A7, SLC35F2, SLC39A1, SLC5A3, SLC6A6, SLCO1B3-SLCO1B7, SLFN5, SMIM15, SNX30, SOCS6, SOX9, SP3, SPOCD1, SPOPL, SPRED1, SPTLC1, SQLE, SQOR, SSTR1, STK35, STOM, STXBP1, STXBP4,
SUMO1, TAGLN2, TGFB2, TGFBR1, TGM2, THBS1, TIMCC, TLE1, TM4SF1, TMEM123, TMEM33, TMOD3, TNFRSF10B, TNFSF15, TPD52, TPM3, TPM4, TSC22D3, TTPAL, TTYH3, TXLNA, UBA2, UBASH3B, VKORC1, WASF2,
XXYLT1, YES1, ZBTB38, ZFAND2A, ZHX1, ZNF365, ZYX

microRNA: hsa-miR-133b
